positive regulation of cristae formation
Macaca mulatta, Gene Ontology annotations

Any process that activates or increases the frequency, rate or extent of cristae formation.

Identifier: GO:1903852
Synonyms: up regulation of cristae formation; up-regulation of cristae formation; upregulation of cristae formation
Parent terms: is a positive regulation of organelle organization; is a regulation of cristae formation
Regulates: positively regulates cristae formation
Aspect: biological process
Evidence codes: IEA electronic annotation

Genes annotated directly (3):
- MICU1 (mitochondrial calcium uptake 1): involved in, IEA
- ADCK1 (aarF domain containing kinase 1): involved in, IEA
- PINK1 (PTEN induced kinase 1): involved in, IEA
